Metacarpophalangeal joint hyperextensibility
Homo sapiens, Human Phenotype Ontology gene annotations

Increased mobility of one ore more metacarpophalangeal joint.

Identifier: HP:0006099
Parent terms: is a Abnormal metacarpophalangeal joint morphology

Genes with this phenotype in their diseases (4):
- FMR1 (fragile X messenger ribonucleoprotein 1): fragile X syndrome (OMIM:300624, 2/13)
- CHST3 (carbohydrate sulfotransferase 3): Larsen-like syndrome, B3GAT3 type (OMIM:245600, occasional)
- COL3A1 (collagen type III alpha 1 chain): autosomal dominant Ehlers-Danlos syndrome, vascular type (OMIM:130050, 3/3)
- B3GAT3 (beta-1,3-glucuronyltransferase 3): Larsen-like syndrome, B3GAT3 type (OMIM:245600, occasional)
